microRNA set: GO0008327 methyl cpg binding
Species: Mus musculus
Database: miEAA, miRWalk GO mature

microRNAs (11):
mmu-mir-132, mmu-miR-132-3p, mmu-miR-136-5p, mmu-miR-148a-3p, mmu-miR-149-5p, mmu-miR-223-3p, mmu-miR-30e-5p, mmu-miR-324-3p, mmu-miR-340-5p, mmu-miR-362-5p, mmu-miR-7b-5p
